absent diaphragm
Mus musculus, Mouse Genome Informatics, Mammalian Phenotype annotations of single-gene genotypes

absence of the thin musculomebranous barrier that separates the abdominal and thoracic cavities; these muscles often used for breathing control

Identifier: MP:0011883
Parent terms: is a abnormal diaphragm morphology

Genes whose perturbation gives this phenotype (2):
- Met (met proto-oncogene, receptor tyrosine kinase): Met<tm1Cpo>/Met<tm1Cpo> PMID:8898205
- Six1 (sine oculis-related homeobox 1): Six1<tm1Mair>/Six1<tm1Mair> PMID:12834866
